# hemophagocytic lymphohistiocytosis

Organism: Saccharomyces cerevisiae S288C
Source: Alliance of Genome Resources disease annotations
Evidence codes: IEA electronic annotation

A lymphatic system disease that is characterized by an expansion of the monocyte-macrophage population and intense hemophagocytosis. It can occur de novo, but more often occurs in the setting of another disorder, usually an infection or a malignancy. A clinical picture of fever, hepatosplenomegaly, lymphadenopathy and peripheral pancytopenia. The morphologic hallmark of this syndrome is the phagocytosis of hematopoietic elements by morphologically normal macrophages.

Associated genes (1):
- IKI3 (Elongator subunit IKI3): implicated via orthology, IEA based on Elp1 (Mmu)

Further genes annotated to more specific terms (5):
- MYO2 (myosin 2)
- MYO4 (myosin 4)
- SEC1 (Sec1p)
- SSO1 (syntaxin)
- SSO2 (syntaxin)

Identifier: DOID:0050120
Synonyms: haemophagocytic syndrome; hemophagocytic lymphohistiocytoses; hemophagocytic syndrome; hemophagocytic syndromes; HPLH; HPS
Parent terms: is a non-Langerhans-cell histiocytosis
Child terms with annotated genes: Griscelli syndrome (2); Familial Hemophagocytic Lymphohistiocytoses (3)
